R7 cell differentiation (GO:0045466)
Drosophila melanogaster, FlyEnrichr library GO Biological Process 2018

Set type: genes annotated to a Gene Ontology biological process

Genes (42):
- aop (anterior open)
- bdl (borderless)
- boss (bride of sevenless)
- CadN (Cadherin-N)
- CadN2 (Cadherin-N2)
- Cbl (Cbl proto-oncogene)
- csw (corkscrew)
- E(spl)mdelta-HLH (Enhancer of split mdelta, helix-loop-helix)
- Egfr (Epidermal growth factor receptor)
- emc (extra macrochaetae)
- hook (hook)
- Hsp83 (Heat shock protein 83)
- klg (klingon)
- klu (klumpfuss)
- Lar (Leukocyte-antigen-related-like)
- Liprin-alpha (Liprin-alpha)
- lola (longitudinals lacking)
- lz (lozenge)
- mts (microtubule star)
- N (Notch)
- nej (nejire)
- Nf-YA (Nuclear factor Y-box A)
- Past1 (Putative Achaete Scute Target 1)
- phyl (phyllopod)
- pnt (pointed)
- pros (prospero)
- PTP-ER (Protein tyrosine phosphatase-ERK/Enhancer of Ras1)
- Rab6 (Rab6)
- rau (rau)
- RhoGAP100F (Rho GTPase activating protein at 100F)
- Rich (RIC1 homolog)
- S (Star)
- salm (spalt major)
- seq (sequoia)
- sev (sevenless)
- sina (seven in absentia)
- spg (sponge)
- ss (spineless)
- svp (seven up)
- Ten-m (Tenascin major)
- ttk (tramtrack)
- tutl (turtle)
